Gene list: MP_EYE_OPACITY
Species: Mus musculus
Database: MSigDB 2026.2.Mm, Mammalian Phenotype Ontology
Description: changes in the eye grossly observed as a milky or cloudy appearance that may be progressive and persistent throughout life
Exact source: MP:0009859

Members (9):
Adam17 Asxl1 Cdk5rap2 Foxc2 Gsdma3 Pax6 Pdgfrb Rad23b Spns2
